Organism: Homo sapiens
Source: Blood transcription modules (Li and others, 2014)

Genes (13):
- STAT4 (signal transducer and activator of transcription 4)
- SERPINB9 (serpin family B member 9)
- IL1B (interleukin 1 beta)
- HS3ST3B1 (heparan sulfate-glucosamine 3-sulfotransferase 3B1)
- GCH1 (GTP cyclohydrolase 1)
- CCL20 (C-C motif chemokine ligand 20)
- CCL4 (C-C motif chemokine ligand 4)
- TNFAIP6 (TNF alpha induced protein 6)
- PDE4B (phosphodiesterase 4B)
- ADORA2A /// CYTSA
- IFNG (interferon gamma)
- TNF (tumor necrosis factor)
- CD80 (CD80 molecule)

Module: proinflammatory dendritic cell, myeloid cell response (M86.1)
